# regulation of membrane invagination

Organism: Saccharomyces cerevisiae S288C
Source: Gene Ontology annotations
Aspect: biological process
Evidence codes: IMP mutant phenotype

Any process that modulates the frequency, rate or extent of membrane invagination.

Genes annotated directly (1):
- ATG8 (ubiquitin-like protein ATG8): involved in, IMP PMID:31616012

Identifier: GO:1905153
Parent terms: is a regulation of cellular component organization
Regulates: regulates membrane invagination
